Disease: panic disorder
Species: Drosophila melanogaster
Database: Alliance of Genome Resources disease annotations
Description: An anxiety disorder that is characterized by unexpected and repeated episodes of intense fear accompanied by physical symptoms that may include chest pain, heart palpitations, shortness of breath, dizziness, or abdominal distress.
Identifier: DOID:594
Synonyms: panic anxiety syndrome; Panic Attack; Panic Attacks; Panic Disorders
Parent terms: is a anxiety disorder
Evidence codes: IEA electronic annotation

Associated genes (8):
- CCKLR-17D3 (Cholecystokinin-like receptor at 17D3): implicated via orthology, IEA based on CCKBR (Hsa)
- Trhn (Tryptophan hydroxylase neuronal): implicated via orthology, IEA based on TPH2 (Hsa) | marker via orthology, IEA based on Tph2 (Rno)
- CCKLR-17D1 (Cholecystokinin-like receptor at 17D1): implicated via orthology, IEA based on CCKBR (Hsa)
- 5-HT1B (5-hydroxytryptamine (serotonin) receptor 1B): implicated via orthology, IEA based on HTR1A (Hsa), Htr1a (Rno)
- shps (sheepish): implicated via orthology, IEA based on MAOA (Hsa)
- CG14015 (uncharacterized protein): implicated via orthology, IEA based on MANEA (Hsa)
- 5-HT1A (5-hydroxytryptamine (serotonin) receptor 1A): implicated via orthology, IEA based on HTR1A (Hsa), Htr1a (Rno)
- CCAP-R (Crustacean cardioactive peptide receptor): implicated via orthology, IEA based on NPSR1 (Hsa)
